Organism: Danio rerio
Source: Gene Ontology annotations
Aspect: biological process
Evidence codes: IBA biological aspect of ancestor; IEA electronic annotation

Genes annotated directly (5):
- abl1 (ABL proto-oncogene 1, non-receptor tyrosine kinase): involved in, IEA
- pdgfaa: involved in, IBA
- pdgfbb (platelet derived growth factor subunit Bb): involved in, IBA
- pdgfc (platelet derived growth factor c): involved in, IBA
- pdgfra: involved in, IEA

Further genes annotated to more specific terms (1):
- pdgfrb

GO term: platelet-derived growth factor receptor signaling pathway
The series of molecular signals initiated by a ligand binding to a platelet-derived growth factor receptor on the surface of a target cell, and ending with the regulation of a downstream cellular process, e.g. transcription.
Identifier: GO:0048008
Synonyms: PDGF receptor signaling pathway; PDGF receptor signalling pathway; PDGFR signaling pathway
Parent terms: is a cell surface receptor protein tyrosine kinase signaling pathway
Child terms with annotated genes: platelet-derived growth factor receptor-alpha signaling pathway (1); platelet-derived growth factor receptor-beta signaling pathway (1)
